Organism: Homo sapiens
Source: Harmonizome dataset NURSA Protein-Protein Interactions
Set type: interacting protein
Association: protein-protein associations by co-occurrence of proteins in complexes recovered using IP-MS
Measurement: protein complex by immuno-precipitation followed by mass spectrometry

Genes (10):
TRIM39, MTMR2, DRC2, ABRAXAS2, ITPKA, TYK2, CLPP, FGF20, AFAP1L2, VPS13B

Gene list: COX4I1
cytochrome c oxidase subunit IV isoform 1. Cytochrome c oxidase (COX) is the terminal enzyme of the mitochondrial respiratory chain. It is a multi-subunit enzyme complex that couples the transfer of electrons from cytochrome c to molecular oxygen and contributes to a proton electrochemical gradient across the inner mitochondrial membrane. The complex consists of 13 mitochondrial- and nuclear-encoded subunits. The mitochondrially-encoded subunits perform the electron transfer and proton pumping activities. The functions of the nuclear-encoded subunits are unknown but they may play a role in the regulation and assembly of the complex. This gene encodes the nuclear-encoded subunit IV isoform 1 of the human mitochondrial respiratory chain enzyme. It is located at the 3' of the NOC4 (neighbor of COX4) gene in a head-to-head orientation, and shares a promoter with it. [provided by RefSeq, Jul 2008] (NCBI Entrez Gene Database, 1327)
Link: http://www.ncbi.nlm.nih.gov/gene/1327
